GO Biological Process Annotations 2023
Organism: Homo sapiens
Source: Harmonizome
curated annotations of genes with biological processes

## negative regulation of gonad development
Genes: WNT4, WT1

## regulation of GABA-A receptor activity
Genes: SHISA7

## cardiac muscle thin filament assembly
The aggregation, arrangement and bonding together of proteins to form the actin-based thin filaments of myofibrils in cardiac muscle. (Gene Ontology, GO_0071691)
Genes: NEB, NEBL, NRAP

## isoleucine metabolic process
The chemical reactions and pathways involving isoleucine, (2R*,3R*)-2-amino-3-methylpentanoic acid. (Gene Ontology, GO_0006549)
Genes: ACADSB, ACAT1, HSD17B10, HACL2, SDS, SDSL

## mitochondrial glycyl-tRNA aminoacylation
Genes: GARS1

## FMN biosynthetic process
The chemical reactions and pathways resulting in the formation of FMN, the oxidized form of flavin mononucleotide (riboflavin 5'-(dihydrogen phosphate)), which acts as a coenzyme for a number of oxidative enzymes including NADH dehydrogenase. (Gene Ontology, GO_0009398)
Genes: RFK

## positive regulation of phospholipid translocation
Any process that increases the frequency, rate or extent of the translocation, or flipping, of phospholipid molecules from one monolayer of a membrane bilayer to the opposite monolayer. (Gene Ontology, GO_0061092)
Genes: ABCB4, CDC50A, FASLG

## regulation of epinephrine secretion
Any process that modulates the frequency, rate or extent of the regulated release of epinephrine. (Gene Ontology, GO_0014060)
Genes: ADRA2A, ADRA2B, ADRA2C, CARTPT, CRH, VIP

## regulation of centromeric sister chromatid cohesion
Any process that modulates the frequency, rate or extent of sister chromatid cohesion in the centromeric region of a chromosome. (Gene Ontology, GO_0070602)
Genes: AXIN2, CTCF, CTNNB1

## metanephric tubule development
The progression of a metanephric tubule over time, from its initial formation to the mature structure. A metanephric tubule is an epithelial tube that is part of the metanephros. (Gene Ontology, GO_0072170)
Genes: OXSR1

## cardioblast anterior-lateral migration
The orderly movement of a cardioblast toward the head and laterally to form the heart field. A cardioblast is a cardiac precursor cell. It is a cell that has been committed to a cardiac fate, but will undergo more cell division rather than terminally differentiating. (Gene Ontology, GO_0003259)
Genes: MESP1

## response to morphine
Any process that results in a change in state or activity of a cell or an organism (in terms of movement, secretion, enzyme production, gene expression, etc.) as a result of a morphine stimulus. Morphine is an opioid alkaloid, isolated from opium, with a complex ring structure. (Gene Ontology, GO_0043278)
Genes: ADCY8, DRD2, DRD3, PPP1R9B, PRKCG

## kidney mesenchyme morphogenesis
The process in which the anatomical structures of a kidney mesenchymal tissue are generated and organized. Kidney mesenchyme is the tissue made up of loosely connected mesenchymal cells in the kidney. (Gene Ontology, GO_0072131)
Genes: OXSR1

## Roundabout signaling pathway
A series of molecular signals initiated by the binding of a SLIT protein to a Roundabout (ROBO) family receptor on the surface of a target cell, and ending with regulation of a downstream cellular process, e.g. transcription. (Gene Ontology, GO_0035385)
Genes: MYO9B, RHOA, ROBO1, SLIT1, SLIT2

## prolactin secretion
The regulated release of prolactin, a peptide hormone that stimulates lactation, from secretory granules in the anterior pituitary. (Gene Ontology, GO_0070459)
Genes: ANXA1, VIP

## deoxyribonucleoside monophosphate metabolic process
The chemical reactions and pathways involving a deoxyribonucleoside monophosphate, a compound consisting of a nucleobase linked to a deoxyribose sugar esterified with phosphate on the sugar. (Gene Ontology, GO_0009162)
Genes: DNPH1

## positive regulation of odontogenesis
Any process that activates or increases the frequency, rate or extent of the formation and development of a tooth or teeth. (Gene Ontology, GO_0042482)
Genes: BMP2, CD34

## tRNA transport
The directed movement of tRNA, transfer ribonucleic acid, into, out of or within a cell, or between cells, by means of some agent such as a transporter or pore. (Gene Ontology, GO_0051031)
Genes: NOL6, SSB, TOMM20, TOMM20L, XPOT, YBX1

## thiosulfate transport
Genes: SLC25A10, SLC25A11

## mesodermal cell fate determination
The cell fate determination process in which a cell becomes capable of differentiating autonomously into a mesoderm cell regardless of its environment; upon determination, the cell fate cannot be reversed. (Gene Ontology, GO_0007500)
Genes: KLF4, TRIM15

## purine nucleoside monophosphate biosynthetic process
The chemical reactions and pathways resulting in the formation of purine nucleoside monophosphate, a compound consisting of a purine base linked to a ribose or deoxyribose sugar esterified with phosphate on the sugar. (Gene Ontology, GO_0009127)
Genes: GART, GMPS, PFAS

## histidyl-tRNA aminoacylation
The process of coupling histidine to histidyl-tRNA, catalyzed by histidyl-tRNA synthetase. In tRNA aminoacylation, the amino acid is first activated by linkage to AMP and then transferred to either the 2'- or the 3'-hydroxyl group of the 3'-adenosine residue of the tRNA. (Gene Ontology, GO_0006427)
Genes: HARS1, HARS2

## negative regulation of smooth muscle contraction
Any process that stops, prevents, or reduces the frequency, rate or extent of smooth muscle contraction. (Gene Ontology, GO_0045986)
Genes: ADRB2, DOCK4, DOCK5, SOD1

## sensory perception of salty taste
Genes: SCNN1A, SCNN1B, SCNN1D, SCNN1G

## microspike assembly
Formation of a microspike, a dynamic, actin-rich projection extending from the surface of a migrating animal cell. (Gene Ontology, GO_0030035)
Genes: ACTN2, FSCN1, MTSS1

## otic placode formation
The initial developmental process that will lead to the formation of the vertebrate inner ear. The otic placode forms as a thickening of the head ectoderm adjacent to the developing hindbrain. (Gene Ontology, GO_0043049)
Genes: PROX1

## blue light signaling pathway
The series of molecular signals initiated upon sensing of blue light by photoreceptor molecule, at a wavelength between 400nm and 470nm. (Gene Ontology, GO_0009785)
Genes: CRY1, CRY2

## spinal cord patterning
The regionalization process that regulates the coordinated growth and establishes the non-random spatial arrangement of the spinal cord. (Gene Ontology, GO_0021511)
Genes: GLI2, RELN

## succinyl-CoA pathway
The chemical reactions that utilize succinyl-CoA in the synthesis of protoporphyrin IX. (Gene Ontology, GO_0006781)
Genes: SUCLA2

## glucuronate catabolic process
The chemical reactions and pathways resulting in the breakdown of glucuronate, any salt or ester of glucuronic acid. (Gene Ontology, GO_0006064)
Genes: AKR1A1, XYLB

